# 18317448-Table1

Organism: Homo sapiens
Source: Harmonizome dataset GeneSigDB Published Gene Signatures
Set type: PubMedID
Association: gene-PubMedID associations by PubMedID of publication reporting gene signature
Measurement: association by data aggregation

Genes (9):
AKR1B1, AKR1B10, CEMIP, CKB, CXCR4, GRB10, SPINK1, SQOR, SYT13

Study: PMID:18317448
Link: http://genesigdb.org/genesigdb/signaturedetail.jsp?signatureId=18317448-Table1
